mitochondrial complex V (ATP synthase) deficiency nuclear type 4A
Xenopus tropicalis, Alliance of Genome Resources disease annotations

A mitochondrial complex V (ATP synthase) deficiency nuclear type 4 characterized by infantile onset of poor feeding and failure to thrive that may resolve spontaneously or progress to include developmental delay with impaired intellectual development and movement abnormalities that has material basis in autosomal dominant inheritance.

Identifier: DOID:0070461
Synonyms: MC5DN4A
Parent terms: is a autosomal dominant disease; is a mitochondrial complex V (ATP synthase) deficiency nuclear type 4
Evidence codes: IEA electronic annotation

Associated genes (1):
- atp5f1a (ATP synthase F1 subunit alpha): implicated via orthology, IEA based on ATP5F1A (Hsa)
